Organism: Mus musculus
Source: Gene Ontology annotations
Aspect: cellular component
Evidence codes: IEA electronic annotation; IMP mutant phenotype; ISO sequence orthology

Genes annotated directly (3):
- Idh3g: part of, ISO; ISO PMID:28139779
- Idh3a: part of, IEA; ISO; ISO PMID:28139779
- Idh3b: part of, IMP PMID:35985423; ISO; IEA

GO term: isocitrate dehydrogenase complex (NAD+)
Complex that possesses isocitrate dehydrogenase (NAD+) activity.
Identifier: GO:0045242
Parent terms: is a tricarboxylic acid cycle heteromeric enzyme complex; is a oxidoreductase complex
